Organism: Homo sapiens
Source: miEAA, MNDR precursor

microRNAs (417):
hsa-mir-487b hsa-mir-519e hsa-mir-197 hsa-mir-451b hsa-mir-495 hsa-mir-15a hsa-mir-1303 hsa-mir-136 hsa-mir-139 hsa-mir-1256 hsa-mir-125a hsa-mir-325 hsa-mir-484 hsa-mir-143 hsa-mir-302c hsa-mir-298 hsa-mir-600 hsa-mir-526b hsa-mir-501 hsa-mir-628 hsa-mir-1469 hsa-mir-320a hsa-mir-638 hsa-mir-365b hsa-mir-181d
hsa-mir-483 hsa-mir-378a hsa-mir-221 hsa-mir-193a hsa-mir-648 hsa-let-7c hsa-mir-519c hsa-mir-636 hsa-mir-302b hsa-mir-326 hsa-mir-99b hsa-mir-132 hsa-mir-603 hsa-mir-376b hsa-mir-577 hsa-mir-3163 hsa-mir-141 hsa-mir-654 hsa-mir-591 hsa-mir-302d hsa-mir-196b hsa-mir-564 hsa-mir-557 hsa-mir-135b hsa-mir-519d
hsa-mir-217 hsa-mir-617 hsa-mir-601 hsa-mir-527 hsa-mir-377 hsa-mir-523 hsa-mir-151b hsa-mir-34b hsa-mir-205 hsa-mir-1297 hsa-mir-149 hsa-mir-320e hsa-mir-324 hsa-mir-130a hsa-mir-885 hsa-mir-2355 hsa-mir-212 hsa-mir-26b hsa-mir-187 hsa-mir-711 hsa-mir-429 hsa-mir-599 hsa-mir-1224 hsa-mir-342 hsa-mir-641
hsa-mir-505 hsa-mir-365a hsa-mir-1299 hsa-mir-1179 hsa-mir-200b hsa-mir-20a hsa-mir-4306 hsa-mir-767 hsa-mir-200c hsa-mir-520d hsa-mir-378i hsa-mir-520h hsa-mir-450b hsa-mir-199b hsa-mir-27a hsa-mir-662 hsa-mir-657 hsa-mir-301a hsa-mir-378f hsa-mir-629 hsa-mir-148b hsa-mir-454 hsa-mir-511 hsa-mir-3151 hsa-mir-584
hsa-mir-367 hsa-mir-1229 hsa-mir-208a hsa-mir-423 hsa-mir-508 hsa-mir-32 hsa-mir-449b hsa-mir-1249 hsa-mir-432 hsa-mir-1258 hsa-mir-499a hsa-mir-627 hsa-let-7g hsa-mir-769 hsa-mir-95 hsa-mir-384 hsa-mir-297 hsa-mir-302a hsa-mir-592 hsa-mir-1231 hsa-mir-569 hsa-mir-596 hsa-mir-382 hsa-mir-126 hsa-mir-520f
hsa-mir-31 hsa-mir-650 hsa-mir-106b hsa-mir-214 hsa-mir-34c hsa-mir-611 hsa-mir-1245b hsa-mir-518f hsa-mir-520e hsa-mir-122 hsa-mir-150 hsa-mir-718 hsa-mir-190b hsa-mir-92b hsa-mir-362 hsa-mir-378c hsa-mir-28 hsa-mir-1181 hsa-mir-338 hsa-mir-3940 hsa-mir-30a hsa-mir-1273c hsa-mir-1183 hsa-mir-216b hsa-mir-544b
hsa-mir-208b hsa-mir-922 hsa-mir-544a hsa-mir-548b hsa-mir-339 hsa-mir-183 hsa-mir-328 hsa-mir-571 hsa-mir-938 hsa-mir-323a hsa-mir-622 hsa-mir-374a hsa-mir-421 hsa-mir-1275 hsa-mir-449a hsa-mir-152 hsa-mir-605 hsa-mir-489 hsa-mir-323b hsa-mir-1827 hsa-mir-518b hsa-mir-33a hsa-mir-127 hsa-mir-493 hsa-mir-874
hsa-mir-551a hsa-mir-22 hsa-mir-542 hsa-mir-186 hsa-mir-647 hsa-mir-331 hsa-mir-383 hsa-mir-301b hsa-mir-100 hsa-mir-488 hsa-mir-330 hsa-mir-668 hsa-mir-379 hsa-mir-520a hsa-mir-302f hsa-mir-137 hsa-mir-935 hsa-mir-422a hsa-mir-10a hsa-mir-548c hsa-mir-449c hsa-mir-499b hsa-mir-300 hsa-mir-1290 hsa-mir-452
hsa-mir-766 hsa-mir-652 hsa-mir-583 hsa-mir-494 hsa-mir-572 hsa-mir-369 hsa-let-7b hsa-mir-93 hsa-mir-133b hsa-mir-602 hsa-mir-192 hsa-mir-490 hsa-mir-498 hsa-mir-1227 hsa-mir-1287 hsa-mir-223 hsa-mir-455 hsa-mir-663a hsa-mir-29c hsa-mir-144 hsa-mir-211 hsa-mir-1180 hsa-mir-30d hsa-mir-598 hsa-mir-409
hsa-mir-21 hsa-mir-661 hsa-mir-431 hsa-mir-18b hsa-mir-224 hsa-mir-561 hsa-mir-204 hsa-mir-411 hsa-mir-202 hsa-mir-30b hsa-mir-633 hsa-mir-1293 hsa-mir-374b hsa-mir-340 hsa-mir-487a hsa-mir-503 hsa-mir-107 hsa-mir-378h hsa-mir-758 hsa-mir-23b hsa-mir-640 hsa-mir-635 hsa-mir-98 hsa-mir-155 hsa-mir-632
hsa-mir-3186 hsa-mir-146a hsa-mir-378g hsa-mir-582 hsa-mir-134 hsa-mir-593 hsa-mir-371a hsa-mir-381 hsa-mir-552 hsa-mir-497 hsa-mir-615 hsa-mir-361 hsa-mir-191 hsa-mir-190a hsa-mir-539 hsa-mir-491 hsa-mir-522 hsa-mir-448 hsa-mir-147b hsa-mir-184 hsa-mir-642b hsa-mir-518e hsa-mir-658 hsa-mir-637 hsa-mir-206
hsa-mir-655 hsa-mir-610 hsa-mir-485 hsa-mir-608 hsa-mir-1323 hsa-mir-944 hsa-mir-630 hsa-mir-96 hsa-mir-182 hsa-mir-506 hsa-mir-525 hsa-mir-2110 hsa-mir-424 hsa-mir-1260a hsa-mir-151a hsa-mir-147a hsa-mir-570 hsa-mir-532 hsa-mir-373 hsa-mir-410 hsa-mir-376c hsa-mir-1236 hsa-mir-193b hsa-mir-1271 hsa-mir-663b
hsa-mir-671 hsa-mir-215 hsa-let-7d hsa-mir-3148 hsa-mir-106a hsa-mir-567 hsa-mir-29a hsa-mir-659 hsa-mir-595 hsa-mir-17 hsa-mir-517c hsa-mir-200a hsa-mir-524 hsa-mir-185 hsa-mir-642a hsa-mir-148a hsa-mir-625 hsa-mir-30e hsa-mir-1909 hsa-mir-146b hsa-mir-590 hsa-mir-26a-1 hsa-mir-708 hsa-mir-614 hsa-mir-130b
hsa-mir-502 hsa-mir-378e hsa-mir-18a hsa-let-7i hsa-mir-519b hsa-mir-2861 hsa-mir-1471 hsa-mir-1202 hsa-mir-500a hsa-mir-513b hsa-mir-4257 hsa-mir-765 hsa-mir-1246 hsa-mir-589 hsa-mir-1234 hsa-mir-26a-2 hsa-mir-612 hsa-mir-335 hsa-mir-574 hsa-mir-296 hsa-mir-370 hsa-mir-425 hsa-mir-660 hsa-mir-545 hsa-mir-510
hsa-mir-145 hsa-mir-302e hsa-mir-1305 hsa-mir-575 hsa-mir-621 hsa-mir-520g hsa-mir-142 hsa-mir-19a hsa-mir-375 hsa-mir-520b hsa-mir-1322 hsa-mir-504 hsa-mir-337 hsa-mir-744 hsa-mir-1296 hsa-mir-492 hsa-mir-942 hsa-mir-154 hsa-mir-378b hsa-mir-624 hsa-mir-433 hsa-mir-1207 hsa-mir-646 hsa-mir-873 hsa-mir-1301
hsa-mir-1245a hsa-mir-1286 hsa-mir-3196 hsa-mir-760 hsa-mir-140 hsa-mir-25 hsa-mir-15b hsa-mir-1266 hsa-mir-33b hsa-mir-195 hsa-mir-20b hsa-mir-34a hsa-mir-1228 hsa-mir-513c hsa-mir-520c hsa-mir-517a hsa-mir-1915 hsa-mir-616 hsa-let-7e hsa-mir-507 hsa-mir-363 hsa-mir-346 hsa-mir-99a hsa-mir-27b hsa-mir-188
hsa-mir-23a hsa-mir-345 hsa-mir-210 hsa-mir-518c hsa-mir-198 hsa-mir-675 hsa-mir-451a hsa-mir-10b hsa-mir-299 hsa-mir-222 hsa-mir-1247 hsa-mir-619 hsa-mir-216a hsa-mir-500b hsa-mir-372 hsa-mir-933 hsa-mir-181c

microRNA set: Cerebral hemorrhage
